Organism: Homo sapiens
Source: Enrichr
Each entry lists protein targets of a drug or compound.

## MESTRANOL
Genes: AR, CYP2C9, CYP2D6, CYP1A2, ESR1, AGT, CYP2C19, TSHB

## METHYLERGONOVINE
Genes: VDR, RGS4, ALDH1A1, EHMT2, RECQL, DRD1

## METHYSERGIDE MALEATE
Genes: CASP6, MAPT, HTR2C, EHMT2, HTR1A

## METYROSINE
Genes: CYP2C9, TH, CYP2D6, CYP1A2, CYP2C19

## MGCD265
Genes: FLT1, AXL, FLT4, TEK, KDR, MET, MST1R, MAP3K20

## MIANSERIN
Genes: HRH1, HSPA5, HTR2C, DRD1, HTR2A, HTR3A, ADRA2A, HTR4

## MIDODRINE
Genes: CYP2C9, CYP2D6, CYP1A2, CYP3A4, ADRA1B, ADRA1A

## MK 2206
Genes: AR, SMAD3, UBE2T, AKT3, AKT1, AKT2

## MODAFINIL
Genes: CYP2C9, CYP2D6, CYP1A2, CYP3A4, CYP2C19, SLC6A3

## MOSAPRIDE
Genes: HTR3E, HTR3B, HTR3C, HTR3A, HTR4

## MOTESANIB
Genes: YES1, PDGFRB, RET, FLT1, PDGFRA, KIT, FLT4, KDR

## MOTEXAFIN GADOLINIUM
Genes: RRM2, RRM1, RRM2B, TXNRD3, TXNRD2, TXNRD1

## N DESMETHYLCLOZAPINE
Genes: UGT2B10, ATXN2, CYP2D6, DRD1, UGT1A4, CYP3A4, CYP2C19

## NABUMETONE
Genes: CYP1A2, SMN1, SMN2, PTGS1, RAPGEF4, PTGS2

## NALBUPHINE
Genes: OPRD1, CYP2D6, CYP1A2, OPRK1, OPRM1, CYP3A4

## NATEGLINIDE
Genes: CYP2C9, KCNJ11, ABCC8, CYP2D6, CYP1A2, CYP3A4, KCNJ1

## NEFAZODONE
Genes: HTR2A, SLC6A2, ADRA1B, ADRA1A, SLC6A4

## NIACIN
Genes: HCAR3, CYP2C9, HCAR2, CYP2D6, QPRT, CYP1A2, CYP3A4, CYP2C19

## NILUTAMIDE
Genes: AR, CYP2C9, CYP2D6, CYP1A2, CYP3A4, KLK3, CYP2C19, NFE2L2

## NITROGLYCERIN
Genes: GUCY1A2, GUCY1A1, GSTM1, GUCY1B1, NPR1, MAPK3, HRAS, HIF1A

## NORGESTREL
Genes: AR, HSPA5, PGR, ESR1, NFE2L2, SHBG

## ORLISTAT
Genes: LIPF, DAGLA, FASN, LPL, SERPINE1, ABHD6, PNLIP

## ORPHENADRINE
Genes: GRIN3A, GRIN3B, HRH1, GRIN2D, GRIN1

## OSI 027
Genes: RPTOR, PIK3CA, AKT1S1, MLST8, PTEN, RICTOR, DEPTOR, MTOR

## OUABAIN
Genes: AR, SMAD3, IDH1, ATAD5, STAT3, ATP1A1, KLF5, NFE2L2

## OXYMETHOLONE
Genes: AR, ALDH1A1, EHMT2, CYP3A4, PLG, ESR1, NFE2L2, NPSR1

## PALIFERMIN
Genes: NRP1, HSPG2, FGFR1, FGFR4, FGFR3, FGFR2

## PAMIDRONATE
Genes: FDPS, CD86, COL1A1, CASR, CYP2C8, MMP2, SPP1, TNFRSF11B

## PARDOPRUNOX
Genes: HTR7, DRD2, HTR1A, DRD3, DRD4, ADRA1A, ADRA2A

## PD173074
Genes: SRC, FGFR1, HRAS, FGFR3, FGFR2

## PERGOLIDE MESYLATE
Genes: ERG, DRD1, DRD2, DRD3, DRD4, KCNH2

## PERHEXILINE
Genes: CPT1A, CPT2, CYP2D6, CYP1A2, CYP3A4, CYP2C19

## PERTUZUMAB
Genes: ERBB2, ERBB3, NRG1, PGR, ESR1, EGFR

## PF 06651600
Genes: TEC, TXK, BTK, JAK3, BMX

## PHENELZINE
Genes: MAOB, CYP2D6, MAOA, CYP1A2, RAB9A, EHMT2, CYP2C19

## PHENTOLAMINE
Genes: KCNJ11, ALPP, SLC2A4, CYP2C19, TYMS, ADRA1A, ADRA2A

## PI 88
Genes: FLT1, FLT4, FGFR1, HPSE, TFPI, FGFR2

## PIMASERTIB
Genes: MAP2K2, MAP2K1, NF1, BRAF, KRAS

## PLX4720
Genes: NRAS, MAP2K1, MITF, PTEN, RAC1, BRAF

## PROBENECID
Genes: AR, ABCB1, SLC22A6, ABCC1, SLC22A8, SLC22A11


Collection: DGIdb Drug Targets 2024
